Disease: immunodeficiency 92
Species: Rattus norvegicus
Database: Alliance of Genome Resources disease annotations
Description: A primary immunodeficiency disease that is characterized by the onset of recurrent infections in infancy or early childhood and that has material basis in homozygous mutation in the REL gene on chromosome 2p16.
Identifier: DOID:0061062
Synonyms: IMD92
Parent terms: is a autosomal recessive disease; is a primary immunodeficiency disease
Evidence codes: IEA electronic annotation

Associated genes (1):
- Rel (REL proto-oncogene, NF-kB subunit): implicated via orthology, IEA based on REL (Hsa)
